# Blood Proteins

Organism: Homo sapiens
Source: Harmonizome dataset dbGAP Gene-Trait Associations
Set type: trait
Association: gene-trait associations curated from genetic association studies
Measurement: genetic association by data aggregation from genome-wide association and other genetic association studies

disease cluster belonging to disease group hematological (Genetic Association Database)

Genes (13):
- TNFRSF13B (TNF receptor superfamily member 13B)
- TNFSF13 (TNF superfamily member 13)
- TNFSF12-TNFSF13 (TNFSF12-TNFSF13 readthrough)
- PALLD (palladin, cytoskeletal associated protein)
- GCKR (glucokinase regulator)
- PTPRM (protein tyrosine phosphatase receptor type M)
- LIPM (lipase family member M)
- SLC24A3 (solute carrier family 24 member 3)
- OPCML (opioid binding protein/cell adhesion molecule like)
- SGCD (sarcoglycan delta)
- LY86-AS1 (LY86 antisense RNA 1)
- AGBL4 (AGBL carboxypeptidase 4)
- PARP4P2 (poly(ADP-ribose) polymerase family member 4 pseudogene 2)
